absent soft palate
Mus musculus, Mouse Genome Informatics, Mammalian Phenotype annotations of single-gene genotypes

absence of the musculomembranous fold that partly separates the mouth and pharynx, located behind the hard palate in the adult

Identifier: MP:0030290
Synonyms: absent palatine velum; absent velum; absent velum palatinum; agenesis of the soft palate; aplasia of the soft palate; missing palatine velum
Parent terms: is a abnormal soft palate morphology

Genes whose perturbation gives this phenotype (2):
- Foxf2 (forkhead box F2): Foxf2<tm1Miu>/Foxf2<tm1Miu> PMID:12812790
- Foxc2 (forkhead box C2): Foxc2<tm1Miu>/Foxc2<tm1Miu> PMID:9409679
